Organism: Schizosaccharomyces pombe
Source: PomBase single-locus phenotype annotations

Genes whose perturbation gives this phenotype (1):
- sdj1 (glyoxylase III Sdj1): sdj1-C111A (amino_acid_mutation, Not assayed or wild type, Enzyme assay data) PMID:24758716; sdj1-E16A (amino_acid_mutation, Not assayed or wild type, Enzyme assay data) PMID:24758716

Phenotype: abolished glyoxalase III activity
A molecular function phenotype in which glyoxalase III activity is absent.
Identifier: FYPO:0003404
Synonyms: glyoxalase III activity abolished
Parent terms: is a abolished catalytic activity; is a abnormal glyoxalase III activity
